# Nil-Deshwar neurodevelopmental syndrome

Organism: Saccharomyces cerevisiae S288C
Source: Alliance of Genome Resources disease annotations
Evidence codes: IEA electronic annotation

A syndrome characterized by a range of congenital anomalies and central nervous system dysfunction, including global developmental delay, feeding difficulties, hypotonia, and impaired intellectual development that has material basis in heterozygous mutation in the DOT1L gene on chromosome 19p13.

Associated genes (1):
- DOT1 (histone methyltransferase DOT1): implicated via orthology, IEA based on DOT1L (Hsa)

Identifier: DOID:0070652
Parent terms: is a autosomal dominant disease; is a syndrome; is a Neurodevelopmental Disorders
